# negative regulation of TOR signaling

Organism: Aspergillus nidulans FGSC A4
Source: Gene Ontology annotations
Aspect: biological process
Evidence codes: IEA electronic annotation

Any process that stops, prevents, or reduces the frequency, rate or extent of TOR signaling.

Genes annotated directly (1):
- npr3: involved in, IEA

Further genes annotated to more specific terms (8):
- ANIA_05973 (serine/threonine protein kinase pkcB)
- ANIA_06590 (putative GTPase activating protein (Tsc2))
- ANIA_08796 (Rag GTPase GTR1)
- ANIA_00439 (nitrogen permease regulating protein NPR2)
- psrA (putative general stress response phosphoprotein phosphatase Psr1/2)
- iml1 (GTPase-activating protein IML1)
- ANIA_00167 (translation initiation factor eIF2B subunit alpha)
- ANIA_07695 (serine/threonine-protein kinase)

Identifier: GO:0032007
Synonyms: down regulation of TOR signaling pathway; down-regulation of TOR signaling pathway; downregulation of TOR signaling pathway; negative regulation of target of rapamycin signaling pathway; negative regulation of target of rapamycin signalling pathway; negative regulation of TOR signaling pathway
Parent terms: is a regulation of TOR signaling; is a negative regulation of intracellular signal transduction
Regulates: negatively regulates TOR signaling
Child terms with annotated genes: negative regulation of TORC2 signaling (1); negative regulation of TORC1 signaling (8)
